# glucose metabolic process

Organism: Candida parapsilosis CDC317
Source: Gene Ontology annotations
Aspect: biological process
Evidence codes: IEA electronic annotation

The chemical reactions and pathways involving glucose, the aldohexose gluco-hexose. D-glucose is dextrorotatory and is sometimes known as dextrose; it is an important source of energy for living organisms and is found free as well as combined in homo- and hetero-oligosaccharides and polysaccharides.

Genes annotated directly (2):
- TDH3 (glyceraldehyde-3-phosphate dehydrogenase (phosphorylating)): acts upstream of or within, IEA
- ZWF1 (glucose-6-phosphate dehydrogenase): acts upstream of or within, IEA

Further genes annotated to more specific terms (3):
CDC19, PCK1, TPI1

Identifier: GO:0006006
Synonyms: cellular glucose metabolic process; glucose metabolism
Parent terms: is a hexose metabolic process
Child terms with annotated genes: glucose catabolic process (2); gluconeogenesis (1)
